muscle stem cell
Danio rerio, Alliance of Genome Resources curated wild-type expression

Identifier: ZFA:0009179
Synonyms: muscle stem cells
Parent terms: is a single fate stem cell; is a muscle precursor cell
Aspect: zebrafish anatomy

Genes expressed here (1):
- asb11 (ankyrin repeat and SOCS box containing 11): (Adult, immunohistochemistry) PMID:22512762
